# sequence-specific mRNA binding

Organism: Rattus norvegicus
Source: Gene Ontology annotations
Aspect: molecular function
Evidence codes: IBA biological aspect of ancestor; IDA direct assay; IEA electronic annotation; ISO sequence orthology; ISS sequence or structural similarity

Binding to messenger RNA (mRNA) of a specific nucleotide composition or a specific sequence motif.

Genes annotated directly (11):
- Dhx9 (DExH-box helicase 9): enables, IEA; ISO
- Etf1 (eukaryotic translation termination factor 1): enables, IBA; IEA; ISO
- Fmr1 (fragile X messenger ribonucleoprotein 1): enables, ISS; ISO
- Hnrnpa1 (heterogeneous nuclear ribonucleoprotein A1): enables, IDA PMID:11886857
- Larp6 (La ribonucleoprotein 6, translational regulator): enables, IEA; ISO
- Mvk (mevalonate kinase): enables, IDA (has input Lhcgr; occurs in ovary) PMID:14749336
- Nova1 (NOVA alternative splicing regulator 1): enables, ISS; ISO
- Nova2 (NOVA alternative splicing regulator 2): enables, IEA; ISO
- Shfl (shiftless antiviral inhibitor of ribosomal frameshifting): enables, ISS; ISO
- Srsf3 (serine and arginine rich splicing factor 3): enables, IDA PMID:23233666
- Srsf4 (serine and arginine rich splicing factor 4): enables, IDA PMID:23233666

Genes annotated directly: enables, ISO (7):
L1td1 Ssb Dhfr Tyms Rbm24 Ssbl1 Lin28a

Further genes annotated to more specific terms (215):
Mir1, Mir100, Mir101-2, Mir101a, Mir103a1, Mir103a2, Mir105, Mir106a, Mir106b, Mir107, Mir10a, Mir10b, Mir1224, Mir125a, Mir125b1, Mir125b2, Mir126a, Mir126b, Mir127, Mir128-1, Mir128-2, Mir129-1, Mir129-2, Mir130a, Mir130b,
Mir132, Mir133a1, Mir133b, Mir134, Mir135a2, Mir135b, Mir136, Mir137, Mir138-1, Mir138-2, Mir139, Mir140, Mir141, Mir142, Mir143, Mir144, Mir145, Mir146a, Mir146b, Mir148a, Mir148b, Mir149, Mir150, Mir151, Mir152,
Mir153, Mir154, Mir155, Mir15b, Mir16-2, Mir17, Mir181a-1, Mir181a2, Mir181b1, Mir181b2, Mir181c, Mir181d, Mir182, Mir183, Mir185, Mir186, Mir187, Mir188, Mir18a, Mir190b, Mir191, Mir192, Mir193, Mir193a, Mir193b,
Mir194-1, Mir194-2, Mir195, Mir196a1, Mir196a2, Mir199a2, Mir19a, Mir19b1, Mir19b2, Mir1a-1, Mir200a, Mir200b, Mir200c, Mir202, Mir204, Mir205, Mir206, Mir208a, Mir208b, Mir20a, Mir20b, Mir21, Mir210, Mir211, Mir212,
Mir214, Mir217, Mir218-1, Mir218-2, Mir219-2, Mir219a1, Mir22, Mir221, Mir222, Mir223, Mir224, Mir23a, Mir24-1, Mir24-2, Mir25, Mir26a1, Mir26b, Mir27a, Mir27b, Mir28, Mir293, Mir295-1, Mir295-2, Mir296, Mir298,
Mir299a, Mir29a, Mir29b-3, Mir29b1, Mir29b2, Mir301a, Mir301b, Mir30a, Mir30b, Mir30c1, Mir30c2, Mir30d, Mir30e, Mir31, Mir32, Mir320a, Mir322, Mir322-2, Mir323, Mir326, Mir328, Mir33, Mir337, Mir339, Mir340,
Mir340-2, Mir342, Mir345, Mir346, Mir34a, Mir34b, Mir34c, Mir350, Mir350-2, Mir3582, Mir361, Mir363, Mir365b, Mir374b, Mir377, Mir383, Mir409, Mir410, Mir411, Mir423, Mir425, Mir429, Mir448, Mir449a, Mir451a,
Mir455, Mir487b, Mir488, Mir490, Mir494, Mir495, Mir497, Mir499a, Mir503, Mir503-2, Mir544, Mir582, Mir665, Mir675, Mir708, Mir873, Mir874, Mir876, Mir877, Mir9-1, Mir9-2, Mir9-3, Mir92a1, Mir92a2, Mir92b,
Mir93, Mir96, Mir98, Mir99a, Mir99b, Mirlet7a-2, Mirlet7a1, Mirlet7b, Mirlet7c-1, Mirlet7c-2, Mirlet7f-1, Mirlet7f-1os, Mirlet7f2, Mirlet7g, Mirlet7i

Identifier: GO:1990825
Parent terms: is a mRNA binding
Child terms with annotated genes: mRNA base-pairing post-transcriptional repressor activity (215)
